Organism: Caenorhabditis elegans
Source: Gene Ontology annotations
Aspect: cellular component
Evidence codes: IBA biological aspect of ancestor; IDA direct assay

Genes annotated directly (10):
- glr-1 (Glutamate receptor 1): located in, IDA (part of AVA) PMID:22958824
- mec-2 (Band 7 domain-containing protein;Mechanosensory protein 2): located in, IDA PMID:18094248
- mec-4 (Degenerin mec-4): located in, IDA PMID:18094248
- sol-1 (Suppressor of lurcher protein 1): located in, IDA (part of AVA) PMID:22958824
- sol-2 (CUB domain-containing protein): located in, IDA (part of AVA) PMID:22958824
- srtx-1 (G-protein coupled receptors family 1 profile domain-containing protein): located in, IDA (part of AFD) PMID:25335890
- unc-7 (Innexin;Innexin unc-7): located in, IDA PMID:21489288
- zig-10 (Ig-like domain-containing protein): is active in, IBA
- zig-6 (Zwei Ig domain protein zig-6): is active in, IBA
- zig-8 (Zwei Ig domain protein zig-8): is active in, IBA

Further genes annotated to more specific terms (11):
dat-1 dex-1 dma-1 dyf-7 egl-36 lgc-36 lgc-37 mps-1 seb-3 shw-1 shw-3

GO term: neuron projection membrane
The portion of the plasma membrane surrounding a neuron projection.
Identifier: GO:0032589
Parent terms: is a cell projection membrane; is a leading edge membrane; part of neuron projection
Child terms with annotated genes: axolemma (3); dendrite membrane (10)
